middle ear morphogenesis
Mus musculus, Gene Ontology annotations

The process in which the anatomical structures of the middle ear are generated and organized. The middle ear is the air-filled cavity within the skull of vertebrates that lies between the outer ear and the inner ear. It is linked to the pharynx (and therefore to outside air) via the Eustachian tube and in mammals contains the three ear ossicles, which transmit auditory vibrations from the outer ear (via the tympanum) to the inner ear (via the oval window).

Identifier: GO:0042474
Parent terms: is a embryonic morphogenesis; part of ear morphogenesis
Aspect: biological process
Evidence codes: IEA electronic annotation; IGI genetic interaction; IMP mutant phenotype; ISO sequence orthology

Genes annotated directly (27):
- A2ml1 (alpha-2-macroglobulin like 1): acts upstream of or within, IMP PMID:38759260
- Edn1 (endothelin 1): acts upstream of or within, IMP PMID:8152482
- Ednra (endothelin receptor type A): involved in, IMP PMID:19185569
- Enpp1 (ectonucleotide pyrophosphatase/phosphodiesterase 1): involved in, IMP (part of sensory perception of sound) PMID:27959908
- Eya1 (EYA transcriptional coactivator and phosphatase 1): acts upstream of or within, IMP PMID:10471511
- Eya4 (EYA transcriptional coactivator and phosphatase 4): acts upstream of or within, IMP PMID:18219393
- Fgfr1 (fibroblast growth factor receptor 1): acts upstream of or within, IMP PMID:15630379
- Gas1 (growth arrest specific 1): acts upstream of or within, IMP PMID:17525797
- Gsc (goosecoid homeobox): involved in, IMP PMID:14973294
- Hoxa2 (homeobox A2): acts upstream of or within, IGI with Six2 PMID:15634706; IMP PMID:15861402; IMP PMID:16221728
- Insig1 (insulin induced gene 1): acts upstream of or within, IGI with Insig2 PMID:16955138
- Insig2 (insulin induced gene 2): acts upstream of or within, IGI with Insig1 PMID:16955138
- Msx1 (msh homeobox 1): acts upstream of or within, IMP PMID:16330189
- Myc (Myc proto-oncogene, bHLH transcription factor): acts upstream of or within, IMP PMID:17523175
- Naglu (alpha-N-acetylglucosaminidase (Sanfilippo disease IIIB)): acts upstream of or within, IMP PMID:17712420
- Nkx3-2 (NK3 homeobox 2): acts upstream of or within, IMP PMID:14973294
- Nog (noggin): involved in, IEA; ISO
- Osr1 (odd-skipped related transcription factor 1): involved in, IGI with Osr2 PMID:19389375; IEA
- Osr2 (odd-skipped related 2): involved in, IMP PMID:19389375; IEA
- Prkra (protein kinase, interferon inducible double stranded RNA dependent activator): acts upstream of or within, IMP PMID:16571658
- Prrx1 (paired related homeobox 1): acts upstream of or within, IMP PMID:7758948; IGI with Prrx2 PMID:9729491
- Prrx2 (paired related homeobox 2): acts upstream of or within, IGI with Prrx1 PMID:9729491
- Rpl38 (ribosomal protein L38): acts upstream of or within, IMP PMID:21062742
- Six1 (sine oculis-related homeobox 1): acts upstream of or within, IMP PMID:12874121 | involved in, IEA
- Six2 (sine oculis-related homeobox 2): acts upstream of or within, IGI with Hoxa2 PMID:15634706 | involved in, IEA
- Tbx1 (T-box 1): acts upstream of or within, IMP PMID:15652707; IMP PMID:16600992; IMP PMID:20501333
- Tshz1 (teashirt zinc finger family member 1): acts upstream of or within, IMP PMID:17586487
